Organism: Homo sapiens
Source: CellMarker 2.0
Tissue: Undefined
Condition: normal

Marker genes (7):
- CD3E (CD3 epsilon subunit of T-cell receptor complex): review (PMID 33250080)
- CLEC10A (C-type lectin domain containing 10A): review (PMID 33250080)
- AREG (amphiregulin): review (PMID 33250080)
- LTB (lymphotoxin beta): review (PMID 33250080)
- FCER1A (Fc epsilon receptor Ia): review (PMID 33250080)
- CD1C (CD1c molecule): review (PMID 33250080)
- CLEC4A (C-type lectin domain family 4 member A): review (PMID 33250080)

Cell type: Dendritic cell 2A, Undefined
Papers: Decoding the Heterogeneity of Human Dendritic Cell Subsets. Trends in immunology 2020 (PMID 33250080)
